familial atrial fibrillation
Xenopus tropicalis, Alliance of Genome Resources disease annotations

An atrial fibrillation that has material basis in autosomal dominant inheritance of the familial atrial fibrillation (ATFB) genes.

Identifier: DOID:0050650
Synonyms: ATFB; familial atrial fibrillations
Parent terms: is a atrial fibrillation
Child terms with annotated genes: Brugada syndrome 7 (1)
Evidence codes: IEA electronic annotation

Associated genes (15):
- kcnj2 (potassium inwardly rectifying channel subfamily J member 2): implicated via orthology, IEA based on KCNJ2 (Hsa)
- kcnq1 (potassium channel, voltage gated KQT-like subfamily Q, member 1): implicated via orthology, IEA based on KCNQ1 (Hsa)
- kcna5 (potassium channel, voltage gated shaker related subfamily A, member 5): implicated via orthology, IEA based on KCNA5 (Hsa)
- gja5 (gap junction protein alpha 5): implicated via orthology, IEA based on GJA5 (Hsa)
- scn5a (sodium channel, voltage gated, type V alpha subunit): implicated via orthology, IEA based on SCN5A (Hsa)
- nkx2-6 (NK2 homeobox 6): implicated via orthology, IEA based on NKX2-6 (Hsa)
- kcne2 (potassium channel, voltage gated subfamily E regulatory beta subunit 2): implicated via orthology, IEA based on KCNE2 (Hsa)
- zfhx3 (zinc finger homeobox 3): implicated via orthology, IEA based on ZFHX3 (Hsa)
- nup155 (nucleoporin 155kDa): implicated via orthology, IEA based on NUP155 (Hsa)
- scn2b (sodium voltage-gated channel beta subunit 2): implicated via orthology, IEA based on SCN2B (Hsa)
- gata5 (GATA binding protein 5): implicated via orthology, IEA based on GATA5 (Hsa)
- nppa (natriuretic peptide A): implicated via orthology, IEA based on NPPA (Hsa)
- myl4 (myosin light chain 4): implicated via orthology, IEA based on MYL4 (Hsa)
- abcc9 (ATP binding cassette subfamily C member 9): implicated via orthology, IEA based on ABCC9 (Hsa)
- scn1b (sodium channel, voltage gated, type I beta subunit): implicated via orthology, IEA based on SCN1B (Hsa)

Further genes annotated to more specific terms (1):
- scn3b (sodium channel, voltage gated, type III beta subunit)
